Organism: Drosophila melanogaster
Source: Gene Ontology annotations
Aspect: cellular component
Evidence codes: IDA direct assay

Genes annotated directly (5):
- Cby (Chibby): located in, IDA PMID:27646273
- Cep290 (Centrosomal protein 290kDa): located in, IDA PMID:25447994
- dila (dilatory): located in, IDA PMID:27646273
- Mks1 (Meckel syndrome, type 1): located in, IDA PMID:27646273
- unc (uncoordinated): located in, IDA PMID:27646273

GO term: ciliary cap
An intracellular compartmentalized cilium structure found in insect spermatids which is bounded by a membrane derived from the invagination of the cell membrane that remains associated with the primary cilium as it is internalized. The ciliary cap is maintained at the end of the axoneme distal to the centriole and is separated from the cytosolic axoneme/cytoplasm by a putative transition zone, which may extend into the ciliary cap, and include a structure at the base of the ciliary cap termed the ring centriole.
Identifier: GO:0061822
Synonyms: spermatid ciliary cap
Parent terms: is a cellular anatomical structure; part of cilium
